Organism: Homo sapiens
Source: Enrichr library Rummagene kinases
Set type: gene sets mined from supplementary tables of open-access papers
Resource: https://rummagene.com/

Genes (64):
- BCL10 (BCL10 immune signaling adaptor)
- NHERF1 (NHERF family PDZ scaffold protein 1)
- USP8 (ubiquitin specific peptidase 8)
- RAF1 (Raf-1 proto-oncogene, serine/threonine kinase)
- FOXO1 (forkhead box O1)
- YBX1 (Y-box binding protein 1)
- DNAJC5 (DnaJ heat shock protein family (Hsp40) member C5)
- IRS2 (insulin receptor substrate 2)
- RPL13 (ribosomal protein L13)
- SRSF5 (serine and arginine rich splicing factor 5)
- SGTA (small glutamine rich tetratricopeptide repeat co-chaperone alpha)
- NPM1 (nucleophosmin 1)
- CBX3 (chromobox 3)
- TBC1D4 (TBC1 domain family member 4)
- BRAF (B-Raf proto-oncogene, serine/threonine kinase)
- RALGAPA2 (Ral GTPase activating protein catalytic subunit alpha 2)
- HNRNPA1L3 (heterogeneous nuclear ribonucleoprotein A1 like 3)
- YAP1 (Yes1 associated transcriptional regulator)
- AKT1 (AKT serine/threonine kinase 1)
- HSF1 (heat shock transcription factor 1)
- CARHSP1 (calcium regulated heat stable protein 1)
- WNK1 (WNK lysine deficient protein kinase 1)
- PIKFYVE (phosphoinositide kinase, FYVE-type zinc finger containing)
- EIF4B (eukaryotic translation initiation factor 4B)
- IRS1 (insulin receptor substrate 1)
- MTOR (mechanistic target of rapamycin kinase)
- HSPB1 (heat shock protein family B (small) member 1)
- RPS6 (ribosomal protein S6)
- RICTOR (RPTOR independent companion of MTOR complex 2)
- CSNK1D (casein kinase 1 delta)
- PAK1 (p21 (RAC1) activated kinase 1)
- SSH1 (slingshot protein phosphatase 1)
- CDC25B (cell division cycle 25B)
- PYGO2 (pygopus family PHD finger 2)
- IWS1 (interacts with SUPT6H, CTD assembly factor 1)
- USP14 (ubiquitin specific peptidase 14)
- RANBP3 (RAN binding protein 3)
- PRKAA1 (protein kinase AMP-activated catalytic subunit alpha 1)
- ILF3 (interleukin enhancer binding factor 3)
- CDKN1A (cyclin dependent kinase inhibitor 1A)
- DNM1L (dynamin 1L)
- SSB (small RNA binding exonuclease protection factor La)
- SRPK2 (SRSF protein kinase 2)
- SRSF3 (serine and arginine rich splicing factor 3)
- NUCLEOLIN (nucleolin multifunctional protein)
- C2CD5 (C2 calcium dependent domain containing 5)
- ZYX (zyxin)
- BABAM1 (BRISC and BRCA1 A complex member 1)
- AKT1S1 (AKT1 substrate 1)
- ACIN1 (apoptotic chromatin condensation inducer 1)
- ACLY (ATP citrate lyase)
- FLII (FLII actin remodeling protein)
- NCOR1 (nuclear receptor corepressor 1)
- PKM (pyruvate kinase M1/2)
- PDCD4 (programmed cell death 4)
- ADAR (adenosine deaminase RNA specific)
- LBR (lamin B receptor)
- PALLD (palladin, cytoskeletal associated protein)
- HNRNPA1 (heterogeneous nuclear ribonucleoprotein A1)
- EDC3 (enhancer of mRNA decapping 3)
- HNRNPA1L2 (heterogeneous nuclear ribonucleoprotein A1 like 2)
- KHSRP (KH-type splicing regulatory protein)
- FLNA (filamin A)
- LMNA (lamin A/C)

Set: PMC9217955-41598 2022 14933 MOESM6 ESM.xlsx-AKT substrates-All Known AKT Substrates Identified In Screen AKT1
Study: PMC9217955
